Organism: Mus musculus
Source: Mouse Genome Informatics, Mammalian Phenotype annotations of single-gene genotypes

Genes whose perturbation gives this phenotype (2):
- Agtr2 (angiotensin II receptor, type 2): Agtr2<tm1Tin>/Y PMID:10024874; Agtr2<tm1Tin>/Agtr2<tm1Tin> PMID:10024874
- Id2 (inhibitor of DNA binding 2): Id2<tm1Yyk>/Id2<tm1Yyk> PMID:15569159

Phenotype: ureteropelvic junction stenosis
abnormal narrowing or constriction of the junction between the ureter and the renal pelvis
Identifier: MP:0011490
Synonyms: pelviureteric junction stenosis
Parent terms: is a abnormal ureteropelvic junction morphology
